Organism: Pseudomonas aeruginosa PAO1
Source: Gene Ontology annotations
Aspect: molecular function
Evidence codes: IBA biological aspect of ancestor; IEA electronic annotation

Genes annotated directly (1):
- msrA (peptide methionine sulfoxide reductase): enables, IEA; IBA

GO term: peptide-methionine (S)-S-oxide reductase activity
Catalysis of the reaction: L-methionyl-[protein] + [thioredoxin]-disulfide + H2O = L-methionyl-(S)-S-oxide-[protein] + [thioredoxin]-dithiol.
Identifier: GO:0008113
Synonyms: methionine sulfoxide (protein) reductase activity; peptide-methionine-(S)-S-oxide reductase activity; protein-methionine-S-oxide reductase activity
Parent terms: is a oxidoreductase activity, acting on a sulfur group of donors, disulfide as acceptor; is a catalytic activity, acting on a protein
